# Small basal ganglia

Organism: Homo sapiens
Source: DisGeNET, all sources
Class: Finding

Score 0.1 to 0.3 (10):
- ADAR (adenosine deaminase RNA specific)
- CYB5A (cytochrome b5 type A)
- CYB5R3 (cytochrome b5 reductase 3)
- MT-ATP6 (mitochondrially encoded ATP synthase 6)
- CNTNAP1 (contactin associated protein 1)
- TUBB3 (tubulin beta 3 class III)
- NUP62 (nucleoporin 62)
- HIBCH (3-hydroxyisobutyryl-CoA hydrolase)
- SLC19A3 (solute carrier family 19 member 3)
- TBCK (TBC1 domain containing kinase)

UMLS: C4022769
